snRNA-activating protein complex
Canis lupus familiaris, Gene Ontology annotations

A protein complex that recognizes the proximal sequence element of RNA polymerase II and III snRNA promoters.

Identifier: GO:0019185
Synonyms: SNAPc
Parent terms: is a transcription regulator complex
Aspect: cellular component
Evidence codes: IBA biological aspect of ancestor; IEA electronic annotation

Genes annotated directly (2):
- SNAPC1 (small nuclear RNA activating complex polypeptide 1): part of, IBA; IEA
- SNAPC4 (small nuclear RNA activating complex polypeptide 4): part of, IBA; IEA

Genes annotated directly: part of, IEA (4):
A0A8I3NL68 A0A8I3S594 SNAPC2 SNAPC5
